Brain_Ruano08_50genes
Homo sapiens, GeneSigDB

TABLE 3. Molecular Signature in Glioblastoma Multiforme Tumors; The most important deregulated genes associated with glioma biology are shown and negative median changes refer to down-regulated genes.

Tissue: Brain
Study organism: Human
Platform: Custom cDNA Array
Source paper: PMID 18260157, Table31

Genes (44):
ANXA1, ANXA4, ANXA5, APOC1, ASPM, CALM3, CAMK2G, CASP1, CCL20, CCNA2, CD99, CDCA7, CDK4, CDKN2C, CDKN2D, CNTN1, CXCR4, EGFL7, EGR1, FGFR4, FN1, HIF1A, HLA-DPA1, IGFBP3, ITGB3BP,
LBR, LGALS1, MAD2L1, MAP3K1, MET, MSN, NME3, NRAS, PAK3, PCNA, PDGFC, POSTN, PTTG1, RRAS, STMN1, TIMP1, TNC, USP7, VCAM1
